putrescine biosynthetic process
Dictyostelium discoideum, Gene Ontology annotations

The chemical reactions and pathways resulting in the formation of putrescine, 1,4-diaminobutane; putrescine can be synthesized from arginine or ornithine and is the metabolic precursor of spermidine and spermine.

Identifier: GO:0009446
Synonyms: putrescine anabolism; putrescine biosynthesis; putrescine formation; putrescine synthesis
Parent terms: is a polyamine biosynthetic process; is a putrescine metabolic process
Aspect: biological process
Evidence codes: IBA biological aspect of ancestor; IMP mutant phenotype

Genes annotated directly (2):
- amd1 (S-adenosylmethionine decarboxylase): involved in, IMP PMID:30378390
- odc (Orn/DAP/Arg decarboxylase 2 domain-containing protein): acts upstream of or within, IMP PMID:28330789 | involved in, IBA
